# COVID-19

Organism: Homo sapiens
Source: Alliance of Genome Resources disease annotations
Evidence codes: IAGP association of genotype and phenotype; IDA direct assay; IEA electronic annotation; IEP expression pattern; IMP mutant phenotype

A Coronavirus infectious disease that is characterized by fever, cough and shortness of breath and that has material basis in Severe acute respiratory syndrome coronavirus 2 (SARS-CoV-2), a subtype of Betacoronavirus pandemicum.

Associated genes (89):
- A2M (alpha-2-macroglobulin): implicated, IAGP PMID:32747830
- ABO (ABO, alpha 1-3-N-acetylgalactosaminyltransferase and alpha 1-3-galactosyltransferase): implicated, IAGP PMID:32379894
- ACE (angiotensin I converting enzyme): implicated, IAGP PMID:32286246
- ACE2 (angiotensin converting enzyme 2): implicated, IDA PMID:34668780; IDA PMID:34668775; IAGP PMID:32220422; 1 more | implicated via orthology, IEA based on Ace2 (Mmu)
- AGTR1 (angiotensin II receptor type 1): implicated, IMP PMID:32228222
- ALB (albumin): marker, IEP PMID:32198776; IEP PMID:32427582
- ANGPT2 (angiopoietin 2): marker, IEP PMID:32458111
- BDH1 (3-hydroxybutyrate dehydrogenase 1): marker, IEP PMID:32456948
- BTK (Bruton tyrosine kinase): marker, IEP PMID:32503877
- C3 (complement C3): marker, IEP PMID:32434211 | implicated, IAGP PMID:32747830
- C4BPA (complement component 4 binding protein alpha): implicated, IAGP PMID:32747830
- C4BPB (complement component 4 binding protein beta): implicated, IAGP PMID:32747830
- CALCA (calcitonin related polypeptide alpha): marker, IEP PMID:32345579; IEP PMID:32198776; IEP PMID:32220650; 1 more
- CCL2 (C-C motif chemokine ligand 2): marker, IEP PMID:32360286; IEP PMID:32427582; IEP PMID:31986264; 2 more
- CCL27 (C-C motif chemokine ligand 27): marker, IEP PMID:32360286
- CCL3 (C-C motif chemokine ligand 3): marker, IEP PMID:32360286; IEP PMID:31986264
- CCL4 (C-C motif chemokine ligand 4): marker, IEP PMID:32360286; IEP PMID:31986264; IEP PMID:32696007
- CCL5 (C-C motif chemokine ligand 5): marker, IEP PMID:32427582
- CCL7 (C-C motif chemokine ligand 7): marker, IEP PMID:32360286
- CCL8 (C-C motif chemokine ligand 8): marker, IEP PMID:32416070
- CD4 (CD4 molecule): marker, IEP PMID:32427582; IEP PMID:32364527
- CD8A (CD8 subunit alpha): marker, IEP PMID:32898168; IEP PMID:32427582
- CFH (complement factor H): implicated, IAGP PMID:32747830
- CRP (C-reactive protein): marker, IEP PMID:32427582; IEP PMID:32125452; IEP PMID:32227274; 8 more
- CSF1 (colony stimulating factor 1): marker, IEP PMID:32360286; IEP PMID:32696007
- CSF2 (colony stimulating factor 2): marker, IEP PMID:31986264
- CSF3 (colony stimulating factor 3): marker, IEP PMID:32360286; IEP PMID:31986264
- CTSD (cathepsin D): marker, IEP PMID:39861814
- CTSL (cathepsin L): marker, IEP PMID:39861814
- CTSS (cathepsin S): marker, IEP PMID:39861814
- CXCL10 (C-X-C motif chemokine ligand 10): marker, IEP PMID:32696007; IEP PMID:32427582; IEP PMID:32360286; 1 more
- CXCL16 (C-X-C motif chemokine ligand 16): marker, IEP PMID:32416070
- CXCL2 (C-X-C motif chemokine ligand 2): marker, IEP PMID:32416070
- CXCL8 (C-X-C motif chemokine ligand 8): marker, IEP PMID:32427582; IEP PMID:31986264; IEP PMID:32365221; 6 more
- CXCL9 (C-X-C motif chemokine ligand 9): marker, IEP PMID:32360286; IEP PMID:32416070; IEP PMID:32696007
- ELANE (elastase, neutrophil expressed): marker, IEP PMID:32696007
- F2 (coagulation factor II, thrombin): marker, IEP PMID:32198776; IEP PMID:32302954; IEP PMID:32350161; 1 more
- F3 (coagulation factor III, tissue factor): marker, IEP PMID:32198776 | implicated, IAGP PMID:32747830
- FGF2 (fibroblast growth factor 2): marker, IEP PMID:31986264
- FTH1 (ferritin heavy chain 1): marker, IEP PMID:32365221; IEP PMID:32406594
- FTL (ferritin light chain): marker, IEP PMID:32365221; IEP PMID:32406594
- GC (GC vitamin D binding protein): implicated, IAGP PMID:32770768
- GFAP (glial fibrillary acidic protein): marker, IEP PMID:32546655; IEP PMID:33743046
- GSTT1 (glutathione S-transferase theta 1): implicated, IAGP PMID:32454047
- GZMB (granzyme B): marker, IEP PMID:32696007
- HGF (hepatocyte growth factor): marker, IEP PMID:32360286
- HLA-B (major histocompatibility complex, class I, B): implicated, IAGP PMID:32424945
- HLA-C (major histocompatibility complex, class I, C): implicated, IAGP PMID:32424945
- IFITM3 (interferon induced transmembrane protein 3): implicated, IAGP PMID:32348495
- IFNB1 (interferon beta 1): implicated, IDA PMID:32401715
- IFNG (interferon gamma): marker, IEP PMID:32696007; IEP PMID:31986264
- IFNL1 (interferon lambda 1): implicated, IMP PMID:32854108
- IL10 (interleukin 10): marker, IEP PMID:31986264; IEP PMID:32456948; IEP PMID:32365221; 1 more
- IL13 (interleukin 13): marker, IEP PMID:32360286; IEP PMID:31986264
- IL17A (interleukin 17A): marker, IEP PMID:31986264
- IL18 (interleukin 18): marker, IEP PMID:32360286; IEP PMID:32696007
- IL1B (interleukin 1 beta): marker, IEP PMID:31986264
- IL1R1 (interleukin 1 receptor type 1): marker, IEP PMID:32360286; IEP PMID:31986264; IEP PMID:32416070; 1 more
- IL2 (interleukin 2): marker, IEP PMID:32696007; IEP PMID:31986264
- IL2RA (interleukin 2 receptor subunit alpha): marker, IEP PMID:32297828; IEP PMID:32365221; IEP PMID:32164089
- IL2RB (interleukin 2 receptor subunit beta): marker, IEP PMID:32297828
- IL2RG (interleukin 2 receptor subunit gamma): marker, IEP PMID:32297828
- IL4 (interleukin 4): marker, IEP PMID:31986264
- IL6 (interleukin 6): marker, IEP PMID:32427582; IEP PMID:32125452; IEP PMID:32227274; 11 more
- IL7 (interleukin 7): marker, IEP PMID:31986264
- IL9 (interleukin 9): marker, IEP PMID:31986264
- KIR3DS1 (killer cell immunoglobulin like receptor, three Ig domains and short cytoplasmic tail 1): implicated, IAGP PMID:33928374
- LCN2 (lipocalin 2): marker, IEP PMID:32696007
- LGALS3 (galectin 3): marker, IEP PMID:35115644
- MB (myoglobin): marker, IEP PMID:32125452; IEP PMID:32406594
- MICA (MHC class I polypeptide-related sequence A): marker, IEP PMID:35481955
- MMP1 (matrix metallopeptidase 1): marker, IEP PMID:32696007
- MMP2 (matrix metallopeptidase 2): marker, IEP PMID:32696007
- MMP8 (matrix metallopeptidase 8): marker, IEP PMID:32696007
- NEFL (neurofilament light chain): marker, IEP PMID:32546655; IEP PMID:33377539; IEP PMID:33369818; 1 more
- NPPB (natriuretic peptide B): marker, IEP PMID:32345579; IEP PMID:32293449; IEP PMID:32434874; 3 more
- NRP1 (neuropilin 1): marker, IEP PMID:33082293; IEP PMID:34081912
- PDGFB (platelet derived growth factor subunit B): marker, IEP PMID:31986264
- PLG (plasminogen): implicated, IDA PMID:32275753
- RETN (resistin): marker, IEP PMID:32696007
- SELE (selectin E): marker, IEP PMID:32458111
- SERPINF2 (serpin family F member 2): implicated, IAGP PMID:32747830
- SERPING1 (serpin family G member 1): implicated, IAGP PMID:32747830
- THBS1 (thrombospondin 1): marker, IEP PMID:32696007
- TLR7 (toll like receptor 7): implicated, IAGP PMID:33650967
- TLR8 (toll like receptor 8): marker, IEP PMID:33780352
- TNF (tumor necrosis factor): marker, IEP PMID:32345579; IEP PMID:32696007; IEP PMID:32427582; 2 more
- TNNT2 (troponin T2, cardiac type): marker, IEP PMID:32297828
- VEGFA (vascular endothelial growth factor A): marker, IEP PMID:31986264

Shown not to apply (3):
- ACE : not implicated, IAGP PMID:32386188
- FUT2 (fucosyltransferase 2 (H blood group))
- GC : not implicated, IAGP PMID:32770768

Further genes annotated to more specific terms (4):
FUT2, HBB, TLR3, VDR

Identifier: DOID:0080600
Synonyms: 2019-nCoV infection; 2019 Novel Coronavirus (2019-nCoV); COVID19; SARS-CoV-2 infection
Parent terms: is a Coronavirus infectious disease
Child terms with annotated genes: critical COVID-19 (2); severe COVID-19 (5); X-Linked immunodeficiency 74 (1)
